# Carcinogenesis (part 2 of 2)

Organism: Homo sapiens
Source: DisGeNET, all sources
Class: Neoplastic Process

Score below 0.1, mostly text-mined, continued:
UGT2A1, STARD3, ERP29, MLLT11, STIP1, IMMT, IL24, GLIPR1, RAB31, TENT4A, ADRM1, SOX30, TRIM31, ESM1, FAF1, STRAP, ANXA10, IRAK3, PRAF2, FILIP1L, MRAS, PHLDA1, PUF60, RAB11FIP2, RPIA,
KIN, PDZD2, NCOA6, WAPL, CUL9, MPRIP, LPIN1, GSE1, FAM168A, SIK2, LARP1, PPP1R13B, CRTC1, SIK3, FRAT2, SIRT4, KCNH4, TARDBP, SF3B1, HEY1, DAAM2, SCRIB, PRAME, CASP14, PATZ1,
ZMYND8, LDOC1, C3CER1, CIZ1, ASF1A, PART1, RCHY1, SIN3A, HERC4, TES, RGS22, DGCR5, FBXO4, AATF, RGS17, SIGLEC7, MTBP, SLC39A1, IL17B, SRPX2, RBMX, TOX3, POLL, DLL1, GIT1,
KLF15, LINC00339, TMOD4, TFCP2L1, SNX10, UBIAD1, LINC00312, NENF, OSGIN1, SERTAD1, TLX3, SPANXA1, ERVW-1, ASAP1, HP1BP3, F11R, ADIPOR1, TRIM17, INSIG2, PLEKHO1, CPA4, DNAJC27, TLR7, KCNK9, TNFRSF12A,
WT1-AS, UCHL5, POLK, MAGEC2, PRRX2, REV1, TRIAP1, MTFP1, LARP7, AZIN1, LSR, PADI3, RAB23, ARID4B, RTEL1, ERAP1, TMEM8B, STK26, BCL11A, PTOV1, DUOX1, SETD4, TREM2, FBXW5, PIMREG,
DDX4, ING3, INO80, UGT1A1, CRLS1, OTUD4, LY6K, FBLIM1, TRIM44, ERCC6L, ASPN, BCOR, NSUN2, ALKBH5, SOHLH2, PARPBP, ANKRD40CL, USP47, FKBP14, ATG16L1, WRAP53, SHQ1, MAP1S, UBA6, YY1AP1,
IMP3, BRF2, STYK1, HEMGN, ZNF331, GPRC5D, RBM38, ITLN1, DDX60, STAP2, THUMPD1, SLC39A4, HIF1AN, ENAH, CNDP2, AGK, LMO3, GPRC5C, DEFB103B, UNC45A, ACSS2, TEX11, MMP26, BCCIP, TMPRSS4,
GPR137, SPHK2, LXN, CYSLTR2, CD248, RTN4, RHOJ, SCYL1, SLC12A5, ARID1B, XPO5, HACE1, PREX1, EP400, ANKRD36B, MUC3B, CTDSP1, NLRC4, SCAF1, IL21, SENP2, ELAC2, ALX4, MIIP, TNN,
ZNF667, ERVK-6, C19orf33, CRLF2, STRA6, ATG3, CSMD1, CLEC7A, FNDC3B, USP46, RAPH1, PRR14, DDA1, CHAC1, IRX1, BHLHE41, BIRC7, MCPH1, NEIL1, NLRX1, HAND2-AS1, VASH2, KDM8, ATAD5, ESRP2,
ZC3H12A, CPEB4, CXXC4, PDCD1LG2, AKNA, COL18A1, POLR1HASP, WNT5B, TXNDC5, SACK1D, NUAK2, TCF7L1, MXD3, GPR101, ITCH, RASSF4, PCBD2, ZNRF3, MAF1, HSDL2, BRMS1L, CARD11, MAML2, ACSS1, KISS1R,
GPT2, BEX2, CBX2, LINC00467, HAVCR2, RSPO3, NUDCD1, MIR22HG, SACK1A, NKD1, SCIN, SLC25A21, STARD13, LINC00473, ISX, NLRP12, MTG1, SCGB3A1, ORAI3, PPP1R14A, SAT2, CDCA5, PIK3IP1, UCN3, ESCO1,
C1QTNF6, WDFY2, BATF2, FOXP4, LRRC3B, LRG1, THEM4, GSTO2, CPXM2, TMEM132D, JDP2, NOXO1, CYB5D2, TIPE1, HMGB4, CIMAP3, CIMIP1, ACVR1C, KCNH8, CCDC26, DBH-AS1, MUC17, NEK7, ADAMTS14, LINC00261,
LINC00052, KCTD11, SPC24, SRARP, SIK1, CMTM8, ZNF746, LRATD2, HFM1, DACT2, RHOV, IMMP1L, MLKL, CADM4, APOBEC3A, TET3, PIKFYVE, MUC20, PRSS55, HTRA4, UNC5B, JMJD1C, SKA3, ZUP1, FOXK1,
ZNRF2, NEIL2, IPMK, NUTM1, HCA1, IFNL3, H19, BCL9L, RASSF3, WDR62, RSPO1, RABL3, RNF180, LINC00174, TAS2R64P, ENPP7, SKA2, NCR3LG1, LINC01116, USP17L2, IL31, CENPW, PEDS1, PEDS1-UBE2V1, ACF,
RTL1, TIPE3, CCL4L1, FEZF1, LINC00511, MIR129-2, MIR136, MIR181A2, MIR199B, MIR208A, MIR219A1, MIR26A1, MIR28, MIR30E, MIR99B, DEFB103A, NRARP, MIR328, MIR339, MIR342, MIR376C, MIR374A, MIR379, MIR381, MIR382,
DUXAP10, MIR410, MIR517A, MIR522, MIR501, MIR504, MIR509-1, HYCC1, HEPN1, CERNA2, NORAD, CASTOR1, PRB2, MIR545, SNORA80E, MIR411, MIR552, MIR558, MIR564, MIR567, MIR574, MIR582, MIR589, MIR592, MIR595,
MIR603, MIR605, MIR608, MIR612, MIR622, MIR628, MIR635, MIR637, MIR646, MIR650, MIR663A, USP17L24, USP17L25, POTEF, USP17L26, USP17L27, USP17L28, USP17L29, USP17L30, SPANXA2, CCR2, RGPD2, LOC730101, MIR758, MIR454,
MIR769, SNHG8, MIR300, MIR744, MIR665, MIR301B, MIR944, MIR889, TMPO-AS1, ZNF667-AS1, FOXO6, KLLN, HEY, CASC11, ADPGK-AS1, LOXL1-AS1, DUX4, MIR1284, MIR1287, MIR1307, MIR1270, MIR664A, MIR1290, FTX, ZEB2-AS1,
ALL1, MIR663B, MIR449C, MIR4319, MIR2909, MIR3178, MIR4262, LINC00673, LINC01088, MAGI2-AS3, LINC00963, LINC01234, DSCAM-AS1, MINCR, SOX21-AS1, LINC00968, TMX2-CTNND1, LINC00210, PTCSC3, LSINCT5, ROR1-AS1, LOC102723407, LOC102724971, FOXC2-AS1, IRAIN,
GACAT3, CERNA3, CCEPR, SNORD138, LNCARSR, H3P33, AAMP, AANAT, ABAT, ABCA4, ABL2, ACADM, ACHE, ACO2, ACOX1, ACP2, ACP5, ACP3, ACTG2, ACVR1, ADA, ADARB1, ADCY3, ADH1C, ADH4,
ADH5, ADORA2B, ADPRH, PARP4, ADRA2A, ADSL, AEBP1, AHCY, AHSG, AIF1, AK4, ALDOA, AKR1B1, AMBN, AMBP, AMD1, AMELX, AMHR2, AMPD1, ANK1, ANK2, SLC25A4, SLC25A6, AIRE, APOA4,
APOC1, ARF3, ARHGDIB, ARRB2, ARSB, ARSF, ASCL2, ASPA, ASPH, ZFHX3, RERE, ATP1A1, ATP2B1, ATP2B2, ATP4B, ATP5F1A, ATP5F1B, ATP5F1C, ATP5F1E, ATP6V1C1, ATP6V0A1, ATP6AP1, ATP7B, BACH1, BAD,
BAK1, BCAT2, BCL2L1, BCL9, HCN2, OPN1SW, BIK, PRDM1, BNC1, BMP5, BMPR2, POLR3D, BNIP3, BOK, ZFP36L1, BST2, BYSL, C3, C3AR1, C4BPA, DAGLA, FMNL1, CA1, CA11, CACNA1D,
SLC25A20, CAD, CALCA, CALCR, CALD1, CAPN2, CAPN6, CAPZA1, CASP5, CASP6, RUNX1T1, CBFB, SERPINH1, CBS, KYAT1, CCKAR, KRIT1, CCNF, CCNT2, CD2, CD6, CD9, CD27, CD70, CD79B,
CD81, CDC27, CDH5, CDH6, CDH8, CDH10, CDH16, CDH18, CDK3, CDKN2D, CDSN, CEL, CENPA, CENPE, CETN1, CETP, CTSC, CFTR, CEACAM4, RCBTB2, RCC1, CHD3, CHKB, CHM, CHRM3,
CHRNA5, CHRNB3, TBCB, CKMT1B, CLCA1, CLCN4, CLIC1, CLN3, CLTC, LTB4R, ABCC2, CNC2, CNGB1, CNN1, CNN3, CNR2, COL4A2, COL5A1, COL6A1, COL7A1, COL8A1, COL10A1, COL17A1, SLC31A1, CORT,
CP, CPB2, CPN1, CPN2, CPS1, CR1, CRX, CRY1, CSH1, CSK, CSN3, CSNK1A1, CSNK1E, CSNK2A2, CSRP1, CTH, CTNNA1, CTPS1, CYBB, CYC1, CYP2A7, CYP3A7, CYP2C19, CYP2C8, CYP2C18,
CYP2F1, CYP4B1, CYP11B1, DAB1, CD55, DGKG, DBI, AKR1C1, AKR1C2, DDT, DDX6, DHX9, DDX10, DDX11, DHX15, DEFA6, DEFB1, DEFB4A, DHCR24, DHFR, DHODH, DHPS, SEPTIN1, DIO1, DLG1,
DLG2, DLX3, DNA2, DNAH8, DYNC1H1, DYNC1I1, DOCK3, DPH1, DPYSL2, DSG1, SLC26A2, DUSP2, DUSP3, DVL1, DVL3, E4F1, TYMP, ECHS1, EDA, S1PR1, EDNRB, PHC1, EEC1, EEF2, EFNA2,
EGR3, EIF4A1, ELF1, ELN, MARK2, ENO2, ENSA, DMTN, STOM, EPHA8, EPRS1, EPS15, ERCC6, ETV2, ETV3, EXT1, EZH1, F2, F3, FABP3, FABP6, FANCA, ACSL1, FAH, BPTF,
FANCF, FBLN2, FBN1, FCGRT, FDPS, GPC4, FGB, FGD1, FGF13, GPC5, FOXD1, FOXD2, FOXS1, FLNB, FLNC, FLT3, FMO5, FMR1, FOLR2, FPR1, FPR2, FRA6C, FRA7G, FRA10F, FRK,
FRG1, FTH1, FTH1P3, FUCA1, FUT2, FUT3, FUT4, IFI6, GABPB1, GALC, B4GALNT1, GALR1, GALNS, GALNT3, GALT, LRRC32, GATA1, GBA1, GBX2, GCG, GDF9, GDF10, GFRA2, GGT7, GIP,
GJB5, GLB1, GLP1R, GLRX, GLUL, GMDS, GNAI1, GNAI3, GNG7, GNL1, GNRHR, GP9, XCR1, UTS2R, GPR34, GPR35, GPR39, GRK4, RAPGEF1, GSK3A, GSM1, GSR, GSTA3, GSTA4, GSTM4,
GSTZ1, GTF2E2, GTF3A, GZMM, HAGH, HAS1, HBG1, HBG2, HCRTR1, CFH, HFE, HGFAC, HINT1, HLA-A, HLA-C, HLA-DMA, HLA-DQA1, HLA-E, HLX, HMGCR, HMGCS2, SLC29A2, HNRNPU, TLX2, HOXC9,
HOXC10, HOXC11, HOXD4, HPD, HPX, AGFG1, HRC, HRG, HSPA1A, HSPA1B, HSPA2, HSPA8, HSP90AA2P, FOXN2, HTN1, HTR1A, HUS1, IBSP, ID2, IDE, IFIT2, IFNA2, IFNA17, IFNAR1, IGBP1,
IGFBP4, IL1R1, IL7, IL7R, IL11RA, IL13RA2, IL15, TNFRSF9, IMPDH2, INCENP, INPP5D, INSL3, INSM1, ITGA6, IRAK2, IRF5, ITGA2, ITGA4, ITGAE, ITGB5, ITIH1, ITIH3, ITIH4, JARID2, ANOS1,
KCNA3, KCNA5, KCNJ5, KCNQ1, KHK, KLK1, KLK2, KLKB1, KNG1, KLC1, KIFC1, KRT13, AFF3, LAIR1, LAMA4, LDHB, LDHC, LECT2, LGALS3BP, LHCGR, LHX1, LIG3, LIMK1, LIPB, LIPC,
LLGL1, LMAN1, LMNB1, LMX1A, LMX1B, VWA5A, LPO, LPP, LSS, LTA4H, LTBP1, LY6E, LY9, LYL1, CAPRIN1, SMAD6, SMAD9, MAGEA1, MAOB, MARK1, MARK3, MAS1, MATK, MBNL1, MCM4,
MDH1, MDH2, MEIS2, MAP3K1, MFGE8, MELTF, MGAT1, MGAT5, MID1, MIP, MLF1, MLLT6, MMP12, MMP19, MOS, CD200, MPP2, MPP3, MPST, MYO1B, MT1A, MT1B, MT1E, MT1H, MT1L,
MT1X, MT-ATP6, MT-CO3, MTHFD1, RNR2, MUC7, MVD, MYBL1, MYO5B, PPP1R12A, PPP1R12B, NACA, NAGLU, HNRNPM, NAP1L1, NASP, NCBP1, NCK1, NDUFAB1, DRG1, NEFM, NEFL, NEUROG1, NFIA, NFE2,
NFIB, NFIL3, NHLH1, NINJ1, NIT1, NKX6-1, NME2, NODAL, NOVA1, PNP, NPPB, NPR3, NPTX2, NRDC, DDR2, OAZ1, OCA2, OGN, OPA1, OPRM1, ORC1, CLDN11, OTX1, OVOL1, OXCT1,
P2RX1, P2RX3, P2RX5, P2RY1, P4HA1, PAEP, PAFAH1B3, PAK3, PAM, PAPPA, PAX4, PC, PCBD1, PCBP1, PCK1, CDK16, PDE3B, PDE4D, ENPP3, PENK, CFP, PFDN5, PFKFB2, PFN2, PGD,
SERPINB5, PIGF, PIGR, PIK3R2, PKD2, PKHD1, PKNOX1, PKP1, PLA2G5, PLCB4, PLCD1, PLD2, PLOD1, PLRG1, PLSCR1, PLXNB1, PMAIP1, SEPTIN4, POLR2C, POLR2F, PON2, POU4F2, POU5F1B, PPBP, PPEF1,
PPID, PPOX, PPP1CB, PPP1R10, PPP2CA, PPP2R2C, PPP2R5C, PPP2R5E, PRB1, PRB4, PRCC, PRCP, SRGN, PRKACB, PRKAR2B, PRKCE, PRKCG, PRKCH, PKN1, MAPK6, MAP2K3, PROS1, PRPS2, PRSS8, KLK6,
KLK10, PSMA7, PSMB4, PSMB6, PSMD7, PSME2, PTGDR, PTGER1, PTGER2, PTGER3, PTH1R, PTPN4, PTPRB, PTPRCAP, PTPRH, PVR, RAB1A, RAB2A, RGL2, RAB27A, RAD23B, RAD51D, RALB, RANBP1, RAP1GAP,
RARS1, REG1CP, UPF1, REV3L, RFC3, RFX1, RHAG, RHEB, RLBP1, RLN2, RNF5, RNU1-4, ROBO1, ROM1, RORC, RP1, RPA2, RPL7, RPL7A, RPL24, RPL30, RPL32, RPLP1, RPLP2, RPN2,
RPS2, RPS3A, RPS6KB2, RPS9, RPS13, RPS20, RPS27A, RRBP1, RRM1, RTN1, S100A10, S100A12, SAA1, SAA2, SALL1, TSPAN31, SCN7A, SCT, CCL3, CCL7, CCL11, CCL15, CCL25, CXCL6, XCL1,
CX3CL1, SEC14L1, SEL1L, SELE, SRSF7, TRA2B, SGK1, SGTA, SH3GL2, SHOX2, ST3GAL2, ST8SIA1, PMEL, SIM2, SLC1A2, SLC2A4, SLC3A1, SLC6A2, SLC7A2, SLC12A4, SLCO1A2, SLIT3, SMARCD1, SMO, SUMO2,
SNAPC1, SNRNP70, SNRPB, SNRPG, SNX1, SOD3, SOS2, SOX12, SP2, SP100, SPAG1, SPN, SPRR2A, SQLE, SSTR1, SSX1, STAR, STAT4, STK10, AURKC, SULT2B1, SUOX, SULT2A1, SUPV3L1, SYCP1,
TBXT, TACC1, TAF1, TAP2, TAT, TBCC, TBL1X, TBP, ELOB, TCF19, MLX, TCOF1, CRIPTO, TEF, TERF1, TFAP4, NR2F1, NR2F2, TFPI, THBS4, THOP1, ICAM5, TLE3, TLL1, SEC62,
TLR1, TSPAN8, TNFAIP2, TOP2B, TP53BP2, TPO, TPP2, TRC-GCA24-1, TRAF3, HSP90B2P, CCT3, TRIP6, TSN, TST, GFUS, TTC4, TTN, TTPA, TTR, TUBA4A, TUBA3C, TUBG1, TNFSF4, TNFRSF4, TYR,
U2AF1, UBC, UBA7, UBE2D3, UBE2E2, UBE2V2, UGCG, UGP2, UGT2B7, UGT2B17, UMPS, UPP1, UPK3A, UTRN, VAV2, VBP1, VDAC1, VEGFB, VIPR1, VIS1, VLDLR, VTN, EIF4H, CLIP2, NELFA,
WNT2B, WNT9B, GET1, XBP1P1, XK, ZIC2, ZNF24, ZKSCAN1, ZNF726P1, ZNF143, RNF113A, ZNF223, PTP4A1, LAPTM5, DAP3, FZD5, SCLC1, RAB7A, SLBP, ST8SIA4, REEP5, DDX39B, SLC39A7, NELFE, EPM2A,
SEM1, ST7, TUSC3, KAT6A, BRD3, FGF23, FXR1, GPR68, TCL1A, AKAP1, MIA, MKKS, CHAF1B, DVL1P1, KDM5C, H3-4, TRRAP, CDC45, FZD6, FZD8, H2AC10P, H3C1, H3C4, H3C3, H3C6,
H3C11, H3C8, H3C12, H3C10, H3C2, PIP4K2B, SPARCL1, SRPX, ANXA9, CAVIN2, DOC2B, FOXN1, KLF11, SORBS2, GPR65, OFD1, GEMIN2, PPFIA1, SLC43A1, CNTNAP1, ENC1, HAT1, GAS7, DGKZ, CPZ,
COPS3, PIR, MAPKAPK5, CDC14B, MADD, CASK, NOP14, KLF7, HSD17B6, ABCB11, LAMTOR3, TNKS, EIF3B, EIF3H, SRSF9, B4GALT3, B3GALT1, EED, HRK, TNFSF14, TNFSF9, ADAM23, TNFRSF14, RAB11A, RIPK2,
MYP3, FBP2, TNFRSF10D, SCEL, CCNK, BANF1, FGF17, LIN7A, NRP2, GGH, HDAC3, HCAR3, ASAP2, FCGBP, VNN1, DDX18, MTMR3, ENDOU, FOXH1, PHOX2B, SKAP2, BAIAP3, AP3D1, H3C7, P4HA2,
TRPA1, SELENBP1, TAF1C, TAF1B, MAP3K14, PKD2L1, BTAF1, RPL14, SLC7A7, MAP3K6, CLDN10, TBX19, INA, P2RX6, CCNB2, SLC6A5, COX7A2L, SCAF11, RASSF9, SLC16A7, SLC33A1, ZMYM5, XPR1, DLGAP2, DLGAP1,
DLG5, PNMA1, MSC, GCNT3, RPS6KA5, NUMBL, AIMP1, MFHAS1, STK17B, GPR55, TRIP12, TRIP10, CNOT8, TCEAL1, EFTUD2, RPL23, NHERF2, RAB9A, ZFYVE9, TSIX, RECQL5, SELENOF, HAND1, MED17, MED27,
MAP4K4, HOMER1, PICK1, THEMIS2, ADAMTS1, GAL3ST1, LITAF, NPEPPS, SCAMP1, TP53I11, MRPL33, GDF3, SPAG6, BABAM2, RBM39, CREB5, PRDX6, PDIA4, RAB36, NCOR1, CLCA2, ARHGEF10, SH3PXD2A, MICAL2, CTR9,
TTLL4, SOCS5, IQCB1, ZNF516, SAFB2, IPO13, PHF14, GREB1, UBE3C, EMC2, CROCC, ST18, ULK2, HERPUD1, USP6NL, NOS1AP, UTP14C, DOCK4, SETD1A, TOX, SERTAD2, DAZAP2, TOMM20, IP6K1, RB1CC1,
SPATA2, ARHGEF11, TRIM14, GINS1, MAGI2, TRIM66, DDX46, NUAK1, MRC2, KLHL21, ATP2C2, PAN2, RBM8A, HS3ST2, FGFBP1, THOC1, RCE1, KCNE2, SCO2, PDCD6, PIGK, DNAJB6, ABCB6, COX17, IL18BP,
PDCD7, EDIL3, ARPC1B, TSPAN3, PPIF, CTDSP2, ARPC2, FRY, OPTN, AKAP9, G3BP1, PLXNC1, PDZK1IP1, WASF2, ALG3, DHRS2, MPZL2, TOPORS, PRG4, CTDSPL, TRIB1, GPA33, NBR2, GLYAT, SPRY1,
SF3B4, RAMP1, ZMPSTE24, STAG1, UBE4B, EFS, PRSS16, SIGMAR1, SMNDC1, RGS19, TRAIP, APC2, KATNB1, RTN3, NMUR1, TNIP1, TFG, CITED2, TUBA1B, NOD1, PEMT, PIAS3, BASP1, RAPGEF3, SPON2,
SPON1, CD2BP2, CDIPT, PGRMC2, TUBGCP3, IFI30, C1D, HAX1, BAIAP2, SLC30A9, HMGN4, EIF3M, NXF1, SEC23A, MIR9-1HG, FBLN5, FBXW10, CHERP, IPO7, NOP56, RNASEH2A, BATF, DCTN2, ARL6IP5, SLC35A1,
SLU7, NPC2, GNLY, TACC2, HEXIM1, SPAG5, ARID3B, TRIM16, RAD51AP1, IGF2BP2, CAMKK2, SCGB1D2, CELF2, GNA13, ENTREP3, CERS1, PTGES3, RBBP9, TRAF3IP2, PLAC1, AHCYL1, ZMYND11, SRSF10, NCKAP1, ZNF268,
ENTR1, UTP14A, HCP5, USP19, ME3, CFHR3, C1QL1, MRPS30, JTB, PAPOLA, MAGED2, COPS8, RNPS1, SMPDL3A, DBF4, APOBEC2, PRSS21, EBNA1BP2, MAPRE2, METAP2, SLC27A4, SLC27A3, KLK11, KDELR2, RAB35,
TDRKH, NUS1P3, TOPBP1, RER1, ADAMTS8, ADAMTS5, PRSS23, PRDM4, CIT, EMILIN1, BTN3A2, BTN3A1, PTPRT, KIF3A, TBC1D8, KAT7, HHLA2, ERLIN2, WDHD1, ZNF277, MAP4K1, NISCH, POLI, KLK8, AKAP11,
AKAP10, DUSP10, MRPL3, PDCD10, RNF139, PTGDR2, MAN1B1, TP53TG1, DCTN3, DDX19B, PRR4, SLCO2B1, VSIG4, STK38, PDAP1, U2AF2, NID2, COG2, CLCA4, IKZF3, LMTK2, NTNG1, CHSY1, CILK1, ADGRL1,
FNDC3A, R3HDM2, DIS3, RPH3A, CARD8, RUFY3, PLA2R1, SEPHS2, SEPHS1, RAB18, SCAP, SNW1, SHANK2, PTGR1, P2RX2, CEP131, LIMCH1, RIMS1, CNOT1, PALLD, PHLPP2, ZNF292, MYT1L, TNIK, PDS5B,
ENDOD1, ZNF609, GGA2, HECW1, KDM4C, SPART, SSPOP, TTLL12, ABRAXAS2, KANK1, ATG4B, FBXL7, RRS1, NUP210, DNAJC9, ARC, PDS5A, ASTN2, BOP1, OTUD3, DDHD2, CAMTA1, FBXW11, ANKS1A, SIN3B,
TUT4, TRIM2, ESYT1, SYNE1, SMCHD1, U2SURP, USP24, UFL1, MAU2, LARS2, GPR161, OTP, SLC44A1, ICMT, CBX5, ETHE1, ISCU, POFUT1, SPIDR, ANP32CP, MMD, RBFOX2, SEZ6L, PSD4, TSPAN12,
WBP2, GTPBP4, CLEC5A, DAPK2, MKRN1, CBLC, PRND, HSPBP1, PPP1R15A, PLXNB2, SLC7A11, SH3BP4, SGK3, IL17RA, FKBP8, ARHGAP8, PANX1, PRPF6, CBY1, RASGRP3, RAD54B, SLC39A6, GCA, BAMBI, RHBDD3,
TTLL1, FBXL2, CATSPERZ, USP49, TRIM58, IFFO1, NELFB, SOSTDC1, CLIC4, RWDD3, VIRMA, SNED1, IBTK, SETBP1, APPL1, KLK13, WIPI2, LRIT1, WSB1, LDLRAP1, ZBTB20, PHF19, RIBC2, ABCA12, NOC2L,
RSL1D1, SENP3, INTS1, TIAM2, FBXO2, FBXL5, FAM50B, PTTG3P, CABYR, FBXW8, FBXO22, FBXO10, FBXO8, FGF20, MYCBP, CNNM3, CKAP2, HAVCR1, RNU1-1, SMR3A, CHORDC1, RNF11, CYFIP2, DNAJC2, USP21,
NPHP3, ANKRD1, NSG1, LYPD3, PDE7B, AFF4, HSPB7, SNX5, CIDEB, PALD1, SALL3, DISC1, IL17C, C5AR2, RNF115, PCDH17, VENTX, RND1, CRCP, TNRC6A, ANGPTL3, UBE2S, TMEM97, STK39, MAT2B,
POLM, SLCO4A1, SLCO3A1, IGHV3OR16-7, IGHV3-69-1, IGHV3-52, IGHV1-12, CDH19, TRIB2, TMEM14A, FLVCR1, MAGEH1, MACROD1, CPS1-IT1, PHPT1, LGALSL, CTNNA3, RACGAP1, USP25, CYP2S1, PSMC3IP, GPSM2, PKN3, PADI1, SERTAD3,
DNMT3L, IL19, CERS2, UBQLN1, SLC39A3, SLC39A2, OBP2A, ERO1A, TBX21, HUNK, ST6GALNAC6, KCNIP3, DNTTIP2, SOCS7, EHD2, KLK14, KLK12, CRNN, G0S2, PLA2G3, IL20, IL21R, CUZD1, MBL3P, PNPLA8,
PCA3, MYEF2, DERL2, ISOC1, DESI2, GMNN, RPS27L, APIP, CRYL1, TNNI3K, UTP18, ABHD5, ZDHHC9, RLIM, IRAK4, CHCHD2, SDF4, JPT1, DCXR, GPN3, NIN, GLTP, PHF20, RNF181, TBC1D7,
UBAP1, IER5, SCAND1, BFAR, CEND1, GMPR2, BPIFA1, ARMCX1, SLC22A17, KRT76, CHST15, PLA1A, UBR5, CSAD, TRAPPC4, DDX41, SUCO, ANAPC7, SCARA3, RNF138, IP6K2, DCDC2, NOP16, UFC1, LARS1,
CXXC5, ANAPC11, CINP, RAB14, RAB6B, HDAC7, TDP2, MED15, PIAS4, TRIM33, SRRT, NBAS, PIGT, TRMT6, ERGIC3, KLF13, RASD1, STYXL1, GINS2, ASB4, SELENOT, CAB39, SIX4, TUBA8, GALNT7,
TPCN1, FXYD5, FGFRL1, GPR87, CDHR5, PPIL3, FTHL17, YBEY, TREM1, SOX18, WNT4, DNAJC10, RIN2, ATAD2B, RNF216, DGCR8, DHX29, CCHCR1, LZTFL1, PARP14, UGT1A4, P4HTM, RRN3, MARCHF5, SLC35F2,
RAB39A, IL17RD, PPP1R12C, BNC2, MED18, MBTD1, TRIT1, SAMD9, GATAD2A, ZCCHC2, ST7L, TEX10, MKS1, YTHDF1, CMTM6, DUS2, ADPRS, SDHAF2, PIGX, CT55, BANP, SLC35F6, GID8, TESC, PHIP,
TYW2, WIPI1, GPATCH2, PRPF38B, AKIRIN2, TRIM68, CDCA8, UBR7, MTPAP, MSTO1, DARS2, ARHGEF10L, MSL2, INTS10, RIF1, RPRD1A, TRIM62, PACC1, ASXL2, PSPC1, TMEM40, ZNF444, HJURP, SLC22A15, IMPACT,
CAMK2N1, DNAJA4, HES6, TNFRSF19, MACROH2A2, DDX43, TRIM36, MAML3, KCNQ1DN, SOX6, UBE2Q1, VPS50, PRR5, TASP1, PNRC2, LYAR, RAB20, TMEM127, ZNF692, RNF126, DDX27, NBPF1, RABL6, YEATS2, KDM4D,
NSUN5, CCDC88A, POLR3E, ASF1B, BTBD7, HHAT, TMEM184C, OGDHL, INAVA, EXOC2, RIOK2, CSGALNACT1, DDX28, MBNL3, CACNA2D3, IL26, DCP1A, ADCY10, CAND1, WWC3, PPP2R2D, USE1, BEX1, GSDMB, ZKSCAN7,
ZNF395, MESP1, THSD1, RCC2, APOM, AJAP1, ALG1, PCDHA@, STK31, TDRD1, GSDMC, SUSD2, ZNF253, CTNNBL1, LRRC8A, CCL28, LINC00470, AKIP1, RETN, FMN2, IFNK, TCEAL7, CDC42SE1, KCMF1, TCIM,
DPYSL5, ANKS1B, EXOSC5, DHX33, NMUR2, PAK6, OLFML3, PRTFDC1, OTUD7B, PRDM9, CHPT1, ADAMTS9, PCNP, AVEN, PNPLA2, PDSS2, TRPC7, GOPC, LPAR5, RHBG, MAN1C1, ZNFX1, ZMIZ1, RALGAPA2, THOC2,
VANGL2, SMAGP, TTYH1, RAB22A, CYP20A1, MIF4GD, NDRG3, BIRC6, GRAMD1B, MRTFB, RPTOR, ARHGAP21, WDR48, JCAD, STIM2, PHRF1, USP37, GPR107, NCOA5, MARK4, RAB40C, LSM2, GRHL3, NGB, SRPRB,
RHOU, OVOL2, OPRPN, DLGAP3, ABRACL, SCPEP1, RXFP1, PBOV1, EDA2R, APOBEC3G, HPSE2, BRCA3, CPAT1, RINT1, FKBP10, C14orf93, SLC22A23, UBE2O, HEATR6, TP53AIP1, PRDM16, PRSS22, PBLD, CLSTN2, FN3K,
TINAGL1, XYLT2, DPEP2, POPDC3, SEMA4A, RAB17, RHBDF1, ARHGAP9, HIF3A, MMP25, HHIP, AKTIP, TMEM168, DCLRE1C, CPEB1, ANAPC1, TMPRSS3, NUCKS1, ACBD3, TNS3, EXO5, DDX31, IL25, CYP3A43, PORCN,
MARCHF7, PCDH20, NDRG4, INTS3, NADK, UBE2Z, WNK2, OTUB2, RHPN1-AS1, GGCT, NUP37, AHNAK, ASPSCR1, METTL16, DSCC1, MLPH, RNF26, TTPAL, PAGR1, EPS8L3, SLC52A2, CORO7, TCTN1, RNASEH2B, GALNT14,
NDNF, RHBDF2, GALNT12, RIOX1, SUV39H2, CCDC7, SNIP1, GSDMD, CARF, EHMT1, AGMAT, TLE6, NHEJ1, AGBL2, SLC68A1, CSPP1, CBLL1, MAP9, HDAC11, GGNBP2, TCEAL4, DHDDS, JADE1, DENND2D, WDR76,
DOCK5, RMI1, PHC3, MINDY3, NRSN2, TRPM3, CEBPA-DT, CCDC170, ZNF703, PTGES2, CWH43, DBF4B, HKDC1, FBXO11, ALPK1, RAB11FIP1, PREX2, TRIM45, SCUBE1, CDK5RAP3, PPP1R2C, ZKSCAN3, SP6, PABPC1L, ITIH5,
ASXL3, DUSP16, ZFP91, KDM7A, ILKAP, ZBP1, SGPP1, TDRD3, VOPP1, MAGED4B, TRIM8, ANP32E, CAB39L, CDT1, DIAPH3, VMP1, AMN, TRIM7, VANGL1, KRTAP1-1, RAB1B, ABHD11, EMC6, KATNAL2, SCRT1,
NUF2, RAMAC, MS4A8, RHNO1, TRAPPC9, ESPN, CRISPLD2, YPEL3, ATG10, MARVELD1, LONP2, SETDB2, BCO2, B3GNT5, KAT8, ARID5B, ANTXR1, MINDY4, CIAO2A, USP48, TRAF7, DCUN1D5, CHCHD5, POLDIP3, RNF135,
NTPCR, PHF6, GINS4, MIEN1, COXFA4L3, PROK1, BRSK1, SYVN1, ACRBP, RHOXF2, COL25A1, ZGPAT, NTNG2, IL38, GLIS2, CARD6, PPP1R9B, KMT5C, PLCD4, LMNB2, PHF5A, MIR503HG, TRIM52, KLHL22, PARP10,
FYRD1, ATOH8, TMEM209, MASTL, PWWP3A, FBXL20, AJUBA, TOX2, FRMD5, COX14, UBL7, RERG, KRT88P, STON2, DIXDC1, NAV2, CTU1, MCFD2, BMF, MCU, AOC4P, TBL1Y, PYGO2, SPOCD1, JPT2,
CCDC34, TRIM47, YTHDC1, CABLES1, TIMD4, NDUFAF2, TMEM88, NAF1, CRB3, CHMP4C, SPECC1, MILIP, UBE2Q2, ARHGAP18, ATP5IF1, FOXP2, TTYH2, SFXN1, SYTL3, FOXQ1, CMTM7, NACC1, PTH2, AHNAK2, TMEM106A,
TMEM54, TUBA3D, HELQ, KLHDC7B, LMTK3, SLITRK1, TMEM200A, SMYD4, OSBPL8, FBXO32, KCTD12, LRRC42, DHRS1, DIRC1, NUS1, CMTM5, PANX3, RBP7, MRGPRD, MRGPRF, DACH2, SH2D1B, DCD, RAB3IP, SSX2IP,
PCAT4, MUCL1, PRAP1, MORN4, ANKRD22, FAT3, CYCSP25, TMEM52B, GTSF1, FGD4, ALKBH2, FOXN4, CHDM, DORIP1, ADSS1, TC2N, LRRC28, HYKK, PAQR4, MSI2, USP43, TBC1D16, OSCAR, CPT1C, ZNF57,
GIPC3, MISP, WTIP, ANKLE1, GJB4, KLF17, IQGAP3, ARHGEF19, ZNF280A, DIS3L2, REG3G, TMEM182, DCBLD2, TMEM207, TMPRSS11B, CPEB2, IL31RA, EMB, PPARGC1B, KLF14, ASZ1, CIBAR1, VPS37A, UBXN2B, UNC5D,
LCN8, TAF1L, PASD1, FOXR2, S100A16, SELENOM, TRIM69, MACROD2, DYNLL2, HT, MUC15, OVOS2P, LINC00477, PWAR1, ZFP90, CFAP52, KIF18B, APCDD1, DACT3, TICAM1, LINC00662, ICMT-DT, GLIS1, EXOC8, WFDC5,
TTL, SATB2-AS1, SILC1, COMMD1, GPAT2, ASPRV1, PPM1L, DPPA2, GLIPR2, FGD5, SHISA3, KLB, FAM53A, CREBRF, NKAIN2, RUNDC3B, IQUB, SBDSP1, AGR3, CDCA2, ESCO2, MIR124-1HG, REXO6P, RASEF, SPAAR,
SHOC1, FMR1NB, USP54, NKX2-3, DEUP1, GPR180, CLEC14A, MDGA2, SPRED1, SLFN5, FBXO39, C18orf54, LGI4, GBP6, CITED4, FAM43B, XIRP1, RNF168, SGMS2, BHLHA15, LINC00858, PSORS1C2, ZNF384, PGAM5, ZNF367,
PLPP4, SNAI3-AS1, NLRC3, CRTC2, ARL13B, FBXO45, CEP112, RDM1, C4orf46, R3HCC1, NAIF1, NRK, RPSAP52, MTLN, USF3, LVRN, SFTA1P, FOLH1B, ENKUR, CCNY, VWCE, SKA1, ADGRF5, ARMC12, RANP1,
KDM1B, JAZF1, THSD7A, LRWD1, SACK1B, KCTD20, SCUBE3, ZSCAN23, TMEM9, RICTOR, CADM2, MMS22L, CERS6, METAP1D, MCM9, PCSK9, SYT14, SHPRH, TAB3, ASPM, IL4I1, COPD, PYDC1, HS6ST3, SBF2-AS1,
KCTD21, SLC39A5, KCNRG, EWSAT1, HCCAT5, LINC00324, NEK8, CAVIN1, ZSCAN1, MIR7-3HG, NWD1, C20orf204, AATBC, EPHA6, SUMF1, SH3PXD2B, CAGE1, LINC00996, SCAI, TUSC1, ZAR1, MT1DP, SNAI3, RAB7B, HSR,
ANO9, FFAR4, C1QL4, TMEM119, BRINP3, TMPRSS11A, NRBP2, VSIG1, ZNF677, IRGM, ZFP57, GEN1, PLET1, ZNF233, DND1, KIF7, SBSN, MIA3, ZNF582-DT, HMGA1P7, SNHG5, TPTEP1, RPL13AP20, HES5, SNHG17,
VGLL3, LRRC26, USP27X, ZCCHC13, C1QL3, BRCA1P1, MEX3D, LETR1, BCAR4, LINC01567, TEX19, LINC00668, GTF2IRD2P1, HACD4, GPRACR, SPINK6, HOXB-AS3, MIRLET7A1, MIRLET7D, MIRLET7I, MIR124-1, MIR125B2, MIR15B, MIR181C, MIR196A1,
MIR181A1, MIR218-1, MIR24-1, MIR24-2, MIR26A2, MIR9-3, MIR95, HCG18, SMIM22, LINC01191, NR2F1-AS1, MIR148B, MIR151A, MIR302B, MIR302D, MIR323A, MIR346, MIR367, MIR371A, POTEE, HCG11, TRIM72, SPRN, CT45A1, MIR4435-2HG,
CKMT1A, DNM1P33, MIR362, MIR18B, MIR433, MIR323B, MIR485, MIR488, MIR491, MIR511, MIR492, MIR432, MIR496, MIR181D, MIR520A, MIR519B, MIR518C, MIR524, MIR527, MIR508, MIR510, UGT2A2, KLKP1, SNORA21, LEF1-AS1,
FLVCR1-DT, SDHAF1, MT1IP, H3P16, LINC00520, LINC00273, ANXA8, NME1-NME2, MIR544A, MIR487B, SNORD78, SNORD89, MIR551A, MIR551B, MIR556, MIR561, MIR562, MIR570, MIR584, MIR585, MIR598, MIR599, MIR600, MIR601, MIR615,
MIR618, MIR624, MIR625, MIR627, MIR630, MIR634, MIR636, MIR643, MIR645, MIR647, MIG7, MIR654, MIR656, MIR657, CASC8, NUTM2A, NUTM2D, MAGED4, CARMN, DNLZ, NBAT1, NUTM2B, CASTOR2, ACOD1, SNORD113-1,
MIR671, MIR802, MIR765, RNA28SN5, POU5F1P5, SNORD105B, SNORD111B, TMEM170B, MIR876, MIR147B, MIR940, MIR543, MIR509-3, MIR937, MIR874, MIR190B, MIR939, MIR365A, EGOT, GAEC1, ST8SIA6-AS1, IQANK1, LOC100129148, HMGA1P6, TFAP2A-AS1,
AGAP2-AS1, TMC6, TSTD1, CALML3-AS1, RSU1P2, KDM7A-DT, TRAP, AD12, MIR1225, TPT1-AS1, LINC02418, MEF2B, GACAT2, H3P36, TONSL-AS1, LINC01630, LINC00994, LMCD1-AS1, TMEM238L, DEFB4B, MIR1183, MIR1249, MIR1298, MIR1231, MIR1206,
MIR1258, MIR1269A, MIR1825, MIR1204, MIR1297, MIR1234, MIR1266, MIR1271, MIR1827, MIR2110, MIR1268A, MIR1236, MIR1301, MIR1305, MIR1262, MIR1251, PTCSC1, PITPNA-AS1, MIR670, MIR718, MIR761, ZBED6, MIR3188, MIR3131, MIR4286,
MIR4269, MIR23C, MIR3679, MIR3940, MIR3942, MIR3150B, MIR3908, MIR3651, PCAT19, RAD51-AS1, LINC01094, OSER1-DT, SNHG18, SH3PXD2A-AS1, APTR, LINC01672, LINC01503, MIR210HG, DDX11-AS1, MRPS30-DT, PCAT6, LINC00629, TSPOAP1-AS1, LINC01354, THORLNC,
GAS1RR, TTN-AS1, LINC00665, ADAMTS9-AS2, LINC00707, C8orf17, LINC01605, TGFBR3L, TST1, POC1B-GALNT4, FAM24B-CUZD1, P2RX5-TAX1BP3, MIR4455, MIR4728, MIR4779, MIR203B, ERVS71-2, MIR4516, MIR219B, MIR4451, MIR4443, ERVK-20, MIR4497, MIR4423, HIF1A-AS2,
ERVK-18, MIR5195, MIR5590, CERS6-AS1, LINC00554, HOXC-AS3, TRERNA1, APOBEC3A_B, FOXP4-AS1, BLACAT1, JADRR, PRNCR1, LINC01111, ELFN1-AS1, SAMMSON, LINC01507, NCK1-DT, FOXCUT, HMMR-AS1, EPIST, SLC44A3-AS1, PCAT7, DARS1-AS1, SEMA3B-AS1, IATPR,
GAU1, AK6, MIR6869, MIR6872, MIR6807, MIR6893, MIR6803, MIR6875, ELF3-AS1, LINC01315, SIK1B, LOC102724560, TP53COR1, TPTEP2-CSNK1E, CASC19, BGLT3, LINC01419, MIR9500, MIR8485, LINC01287, LINC02210-CRHR1, LINC01638, SOCAR, MYOSLID, NKILA,
WSPAR, KCNK15-AS1, CST12P, MDC1-AS1, FMR1-IT1, NUTF2P3, RN7SL263P, TBC1D7-LOC100130357, LINC02602, LINC01705, LINC02465, LINP1, TALAM1, RNA28SN4, RNA28S5, MNS16A, CAMTA1-DT, LOC111589215, MAPK6-DT, LINC02605, DERPC, RCC2-AS1

UMLS: C0596263
